Methylomonas aminofaciens: curated Gene Ontology annotations
Source: UniProt-GOA
Evidence codes: ISS sequence or structural similarity

transaldolase activity (molecular function, GO:0004801)
- tal (Transaldolase): enables, ISS
